Organism: Homo sapiens
Source: DISEASES (Jensen lab), knowledge channel; confidence from 1 to 5

Genes annotated directly (3):
- UNC13D (unc-13 homolog D): confidence 4, UniProtKB-KW
- STX11 (syntaxin 11): confidence 4, UniProtKB-KW
- PRF1 (perforin 1): confidence 4, UniProtKB-KW

Further genes annotated to more specific terms (3):
MLPH, MYO5A, RAB27A

Term: hemophagocytic lymphohistiocytosis
A lymphatic system disease that is characterized by an expansion of the monocyte-macrophage population and intense hemophagocytosis. It can occur de novo, but more often occurs in the setting of another disorder, usually an infection or a malignancy. A clinical picture of fever, hepatosplenomegaly, lymphadenopathy and peripheral pancytopenia. The morphologic hallmark of this syndrome is the phagocytosis of hematopoietic elements by morphologically normal macrophages.
Identifier: DOID:0050120
Synonyms: haemophagocytic syndrome; hemophagocytic lymphohistiocytoses; hemophagocytic syndrome; hemophagocytic syndromes; HPLH; HPS
Parent terms: is a non-Langerhans-cell histiocytosis
Child terms with annotated genes: Griscelli syndrome (3)
